# PLA2G2D

Organism: Homo sapiens
Source: Harmonizome dataset Pathway Commons Protein-Protein Interactions
Set type: interacting protein
Association: protein-protein associations from low-throughput or high-throughput protein-protein interaction data
Measurement: association by data aggregation

phospholipase A2, group IID. This gene encodes a secreted member of the phospholipase A2 family, and is found in a cluster of related family members on chromosome 1. Phospholipase A2 family members hydrolyze the sn-2 fatty acid ester bond of glycerophospholipids to produce lysophospholipids and free fatty acid. This gene may be involved in inflammation and immune response, and in weight loss associated with chronic obstructive pulmonary disease. Alternative splicing results in multiple transcript variants encoding different isoforms. [provided by RefSeq, Nov 2012] (NCBI Entrez Gene Database, 26279)

Genes (2):
- ADRB2 (adrenoceptor beta 2)
- HNF4A (hepatocyte nuclear factor 4 alpha)

Link: http://www.ncbi.nlm.nih.gov/gene/26279
